sperm capacitation
Canis lupus familiaris, Gene Ontology annotations

A process required for sperm to reach fertilization competence. Sperm undergo an incompletely understood series of morphological and molecular maturational processes, termed capacitation, involving, among other processes, protein tyrosine phosphorylation and increased intracellular calcium.

Identifier: GO:0048240
Parent terms: is a developmental process involved in reproduction; is a cellular process involved in reproduction in multicellular organism; is a cell maturation; part of spermatid development
Child terms with annotated genes: positive regulation of flagellated sperm motility involved in capacitation (2)
Aspect: biological process
Evidence codes: IBA biological aspect of ancestor; IEA electronic annotation; ISS sequence or structural similarity

Genes annotated directly (5):
- CATSPERB (cation channel sperm associated auxiliary subunit beta): involved in, IBA
- A0A8I3PT12: involved in, IEA; IBA
- CATSPERZ (catsper channel auxiliary subunit zeta): involved in, IEA; IBA
- CFTR (CF transmembrane conductance regulator): involved in, IEA; ISS
- ELSPBP1 (epididymal sperm binding protein 1): involved in, IEA; IBA

Genes annotated directly: involved in, IBA; IEA (6):
CATSPER3, ABHD2, CATSPER4, LOC111097660, CATSPERE, EFCAB9

Genes annotated directly: involved in, IEA (6):
- CABYR (calcium binding tyrosine phosphorylation regulated)
- CATSPER2 (cation channel sperm associated 2)
- PRKACA (protein kinase cAMP-activated catalytic subunit alpha)
- ZMYND12 (zinc finger MYND-type containing 12)
- ROPN1 (rhophilin associated tail protein 1)
- PCSK4 (proprotein convertase subtilisin/kexin type 4)

Further genes annotated to more specific terms (2):
- IQCF1 (IQ motif containing F1)
- CCR6 (C-C motif chemokine receptor 6)
